translation repression variant
Caenorhabditis elegans, WormBase phenotype annotations

The extent of translational repression varies from controls.

Identifier: WBPhenotype:0002157
Synonyms: translational repression variant
Parent terms: is a translation variant

Genes whose perturbation gives this phenotype (6):
- F59G1.10 (ncRNA): (allele) WBPaper00032489
- F59G1.12 (ncRNA): (allele) WBPaper00032489
- F59G1.13 (ncRNA): (allele) WBPaper00032489
- F59G1.4 (LisH domain-containing protein;VQ domain-containing protein): (allele) WBPaper00032489
- let-7 (ncRNA): (allele) WBPaper00032489
- lin-4 (ncRNA): (allele) WBPaper00032489
